Organism: Homo sapiens
Source: miEAA, GO Annotations indirect mature

microRNAs (174):
hsa-miR-548j-5p, hsa-miR-7515, hsa-miR-7108-5p, hsa-miR-4799-3p, hsa-miR-375-3p, hsa-miR-4715-3p, hsa-miR-378d, hsa-miR-21-5p, hsa-miR-548ad-5p, hsa-miR-142-3p, hsa-miR-29b-1-5p, hsa-miR-591, hsa-miR-378a-3p, hsa-miR-3973, hsa-miR-4439, hsa-miR-548w, hsa-miR-449b-5p, hsa-miR-1244, hsa-miR-548ae-5p, hsa-miR-361-5p, hsa-miR-892c-3p, hsa-miR-3611, hsa-miR-449a, hsa-miR-4799-5p, hsa-miR-6838-5p,
hsa-miR-3123, hsa-miR-888-3p, hsa-miR-1286, hsa-miR-6134, hsa-miR-6864-5p, hsa-miR-203b-3p, hsa-miR-5588-5p, hsa-miR-548ay-5p, hsa-miR-26b-5p, hsa-miR-6821-3p, hsa-miR-378b, hsa-miR-194-5p, hsa-miR-203a-3p, hsa-miR-411-5p, hsa-miR-3919, hsa-miR-6760-5p, hsa-miR-548ao-5p, hsa-miR-3170, hsa-miR-548am-5p, hsa-miR-378f, hsa-miR-4435, hsa-miR-4438, hsa-miR-6878-5p, hsa-miR-548i, hsa-miR-548h-5p,
hsa-miR-891a-3p, hsa-miR-4318, hsa-miR-4781-3p, hsa-miR-16-5p, hsa-miR-135b-3p, hsa-miR-3136-5p, hsa-miR-140-5p, hsa-miR-15a-5p, hsa-miR-92a-3p, hsa-let-7b-5p, hsa-miR-7150, hsa-miR-3187-3p, hsa-miR-606, hsa-miR-548aq-5p, hsa-miR-98-5p, hsa-miR-5579-3p, hsa-miR-34c-5p, hsa-miR-4776-3p, hsa-miR-548au-3p, hsa-miR-3064-3p, hsa-miR-4763-3p, hsa-miR-4478, hsa-miR-6790-3p, hsa-miR-130b-3p, hsa-miR-6131,
hsa-miR-4736, hsa-miR-548ar-5p, hsa-miR-559, hsa-miR-6861-3p, hsa-miR-548ax, hsa-miR-34a-5p, hsa-miR-588, hsa-miR-648, hsa-miR-590-5p, hsa-miR-193b-5p, hsa-miR-6742-5p, hsa-miR-548d-5p, hsa-miR-4716-5p, hsa-miR-802, hsa-miR-519b-3p, hsa-miR-195-5p, hsa-miR-5585-5p, hsa-miR-548ak, hsa-miR-19b-3p, hsa-miR-3128, hsa-miR-454-3p, hsa-miR-548y, hsa-miR-3179, hsa-miR-378i, hsa-miR-3663-5p,
hsa-miR-548o-5p, hsa-miR-943, hsa-miR-452-5p, hsa-miR-3929, hsa-miR-1468-5p, hsa-miR-548o-3p, hsa-miR-422a, hsa-miR-7158-3p, hsa-miR-576-5p, hsa-miR-4735-5p, hsa-miR-5680, hsa-miR-519c-3p, hsa-miR-628-3p, hsa-miR-181a-5p, hsa-miR-590-3p, hsa-miR-6868-5p, hsa-miR-548a-5p, hsa-miR-3674, hsa-miR-4295, hsa-miR-6757-3p, hsa-miR-145-5p, hsa-miR-4474-3p, hsa-miR-196a-5p, hsa-miR-424-5p, hsa-miR-922,
hsa-miR-378e, hsa-miR-222-3p, hsa-miR-3662, hsa-miR-7705, hsa-miR-4775, hsa-miR-1323, hsa-miR-548ab, hsa-miR-337-3p, hsa-miR-548b-5p, hsa-miR-197-3p, hsa-miR-548ap-5p, hsa-miR-6882-5p, hsa-miR-92b-3p, hsa-miR-2115-3p, hsa-miR-32-3p, hsa-miR-301b-3p, hsa-miR-548as-5p, hsa-miR-129-5p, hsa-miR-497-5p, hsa-miR-15b-5p, hsa-miR-519a-3p, hsa-miR-183-5p, hsa-miR-1207-5p, hsa-miR-106a-5p, hsa-miR-4676-3p,
hsa-miR-378c, hsa-miR-3666, hsa-miR-6806-5p, hsa-miR-548au-5p, hsa-miR-6855-5p, hsa-miR-3940-3p, hsa-miR-186-5p, hsa-miR-618, hsa-miR-548bb-5p, hsa-miR-548c-5p, hsa-miR-3688-5p, hsa-miR-514a-5p, hsa-miR-95-5p, hsa-miR-378h, hsa-miR-548s, hsa-miR-130a-3p, hsa-miR-4701-5p, hsa-miR-4720-5p, hsa-miR-325, hsa-miR-301a-3p, hsa-miR-92a-2-5p, hsa-miR-4638-3p, hsa-miR-9-5p, hsa-miR-4263

microRNA set: cellular detoxification of aldehyde (GO:0110095)
